MGI Mammalian Phenotype Level 4 2024
Organism: Mus musculus
Source: Enrichr
Each entry lists genes associated with a phenotype.

Prostate Gland Anterior Lobe Hyperplasia MP:0005305: Akap12, Tgfb2, Elac2, Nkx3-1, Pten, Cyp19a1
Prostate Gland Epithelial Hyperplasia MP:0001167: Usp11, Mxi1, Nkx3-1, Pten, Serpinf1, Esr2, Wdr77
Prostate Gland Inflammation MP:0003608: Lhcgr, Aire, Slc33a1, Eaf2, Elac2, Tmprss2, Htr3a
Psoriasis MP:0001193: Il17ra, Itgb2, Il1rn, Cdsn, Lrig1, Card14, Il17re, Ptpn6
Pulmonary Alveolar Edema MP:0010894: Prdx6, Nos3, Ahr, Asah1, Chd2, Dpp4
Pulmonary Alveolar Proteinosis MP:0010998: Copa, Csf2, Npc2, Adgrf5, Npc1, Csf2rb
Pulmonary Artery Stenosis MP:0010457: Rxra, Cited2, Hey2, Lox, Map2k1, Cntrl
Pulmonary Interstitial Fibrosis MP:0003426: Egr1, Dkc1, Cav1, Cxcr3, Plau, Plat, Cftr, Ptgs2
Reduced NMDA-mediated Synaptic Currents MP:0001902: Grin2a, Dapk1, Fabp7, Kif3b, Fosb, Sardh, Kif17, Shank3
Renal Necrosis MP:0003946: Kl, Bcr, Gstz1, Spta1, Ptgis, Pkhd1, Itgb3, Trex1
Respiratory System Phenotype MP:0005388: Cacna1s, Ndel1, Scgb3a2, Zfp536, Dnaaf5, Pls3
Reticulocytopenia MP:0008941: Npm1, Rps19, Pura, Cdk5rap2, Slc4a1, Ikzf1, Flvcr1, Mfsd2b
Retina Deposits MP:0006187: Ccr2, Tub, CCL13, Cyp4v3, Cx3cr1, Ppt1
Retina Hyperplasia MP:0001329: Rybp, Sox2, Tgfb2, Apaf1, Otx1, Dscam, Sav1
Retina Hypoplasia MP:0002984: Tbc1d32, Ccnd1, Six6, Rpl24, Foxn4, Pou4f2
Retropleural Edema MP:0013847: Adamts3, Brd2, Sh3pxd2a, Slc25a20, Adcy9, Pierce1, Prrc2b
Rheumatoid Arthritis MP:0003561: Il1rn, Zap70, Ptger4, Tnf, Il6st, Ptpn6
Seminal Vesicle Hypoplasia MP:0005148: Kiss1, Lhcgr, Arx, Star, Kiss1r, Ggt1
Short Meckel's Cartilage MP:0013933: Dlx5, Dph1, Tmem107, Prdm16, Ror2, Rspo2, Psph
Short Cochlear Outer Hair Cells MP:0004466: Pou1f1, Thrb, Myo7a, Ush1g, Slc26a5, Ucn
Short Endolymphatic Duct MP:0008065: Eya1, Dlx5, Six1, Fgf3, Pax3, Pax2
Short Estrus MP:0009018: Grem2, Cbs, Nhlh2, Tnfaip3, Timp1, Bmi1, Nr2c2, Hoxa5
Short Excitatory Postsynaptic Current Decay Time MP:0011274: Neto1, Rps6ka3, Grik5, Gsg1l, Grm1, Shisa7
Short Inner Hair Cell Stereocilia MP:0004536: Gpsm2, Grxcr1, Rdx, Whrn, Elmod3, Myo15a, Gfi1, Pls1
Short Lower Incisors MP:0030089: Grem2, Irx1, Mmp14, Ostm1, Dlx5, Amelx
Short Lumbar Vertebrae MP:0004708: Col2a1, Usp14, Cpap, Ror2, Pbxip1, Fgfr3, Poc1a
Short Perineum MP:0003550: Ar, Hoxa10, Hmga2, Gata5, Tac2, Foxp3, Hoxa13, Wdr11
Short Proestrus MP:0009015: Gabbr1, Six6, Abhd2, Bmi1, Nr2c2, Clock, Gnrh1
Short Retina Cone Cell Outer Segment MP:0014333: Mef2d, Atp8a2, Slc24a1, Chd7, Cngb3, Prom1, Rs1
Short Scapula MP:0004340: Zeb1, Hapln1, Npr2, Ihh, Nabp2, Bpnt2, Pds5b
Short Tongue MP:0020301: Cyp51, Satb2, Sh3pxd2a, Bdnf, Pitx1, Prickle1, MORC2
Short Ureter MP:0002990: Dlg1, Pdgfra, Foxd2, Foxd1, Six1, Lzts2, Dact1, Robo2
Short Vertebral Body MP:0004706: Col1a1, Foxc2, Hgs, Lasp1, Notch2, Cacna2d2, Fgfr3
Sinoatrial Block MP:0010520: Des, Lmna, Sp4, Hcn1, Nkx2-5, Tbx5
Sinus Inflammation MP:0001872: Trp73, Dnah5, Rsph9, Pfdn1, Cby1, Dnaaf5
Situs Inversus With Levocardia MP:0011253: Dnah5, Dnah11, Odad3, Tmem67, Foxh1, Drc1, Drc4
Skeletal Muscle Hypertrophy MP:0009461: Trdn, Sgcg, Selenon, Tcf15, Pabpn1, Dmd, Mstn, Trim55
Skeletal Muscle Interstitial Fibrosis MP:0003851: Sgcg, Mbnl2, Mmp14, Lama2, Col6a3, Ighmbp2, Syt7
Skin Hyperplasia MP:0001214: Rhbdf2, Col1a1, Zfp14, Pinx1, Tbk1, Parp1, Hr, Card14
Skin Photosensitivity MP:0001202: Ro60, Fech, Ercc2, Uros, Ercc8, Ercc6, Polh
